Gene set: abnormal geniculate ganglion morphology
Species: Mus musculus (genes given as human orthologs)
Database: Harmonizome dataset MPO Gene-Phenotype Associations
Description: any structural anomaly of the group of sensory neuron cell bodies associated with the facial nerve (seventh cranial nerve) (Mammalian Phenotype Ontology, MP_0001082)
Link: http://www.informatics.jax.org/searches/Phat.cgi?id=MP:0001082
Set type: phenotype
Association: gene-phenotype associations from phenotyping studies of knockout mice
Measurement: association by various assays depending on phenotype

Genes (16):
BDNF CHRD EGR2 ERBB2 ERBB4 EYA1 HOXA1 HOXB2 NEUROG2 NTF3 NTF4 NTRK2 PHOX2A PHOX2B POU4F1 RDH10
